# ZNF37A (zinc finger protein 37A)

Organism: Homo sapiens
Source: ChEA3 tissue library, brain
Content: genes co-expressed with the factor in samples of this tissue

Co-expressed genes (300):
ADAM32, FRK, XAF1, RPAP2, FAM241A, ASTN2, NOPCHAP1, FBXO15, FAM228B, MIPOL1, SULT1B1, TMEM212, KYNU, CCDC144A, MYLK3, FSIP2, SHISA9, ZNF471, CFLAR, SPTLC3, WDPCP, ADAMTSL3, TBC1D8B, RP11-536C10.3, CFAP69,
SZT2, KIAA1328, ANKRD36C, CLN5, INTU, ANKRD36, NEDD4, KPNA5, BLOC1S6, SFT2D2, ODF2L, CCDC144BP, TIGD1, TRAPPC3L, FCRL5, HTN1, TCAF2, TMEM45A, ATP9B, ZC3H11D, CYSLTR1, SOD2, HLA-DQA1, ANKRD36B, RP11-749H20.3,
REL, ACOT11, ANKRD36BP2, CYP3A5, KLRD1, ZSCAN30, ERVW-1, KCNE4, CCDC88A, ATP10B, MORC4, ABCA9, CCDC125, AHI1, MAB21L3, REXO1L1P, AP000769.1, CYP46A1, BDP1, ATXN3, FAM153B, CCDC122, PNISR, ARHGAP15, AL023806.1,
AP002962.1, PEAK1, MAGI2, ABCA6, CCDC30, PARP15, ASB3, NXNL2, ZNF37BP, SPATA6L, RASEF, UBE3A, ANKRD20A5P, CFAP54, TTN, ABCC9, ANKRD12, CCDC144CP, PLEKHA5, EPPIN, GADL1, PGM5P2, PUS7L, PCLO, TPH2,
CHD9, GCC2, UNC80, MPV17L, CCDC169, RNPC3, TMEM182, ANKRD26, DNAJC10, POTEC, TPTEP1, ANKRD20A3P, KCNV1, ANKRD20A1, CYB5R4, C4BPB, CAPS2, DMD, B4GALNT2, ANKRD20A2P, ERC2, AKR1B15, NTRK3, SLFN12L, HTN3,
RP11-556G22.1, PPFIA2, ZNF638, IGFL4, TFPI, MCF2L2, CPLANE1, NEMF, HYDIN2, CEP290, FAM153A, DMAC1P1, ORC4, SHPRH, FLRT2, TBC1D32, OPHN1, DPY19L2P1, POU2AF1, SRD5A1, PLCB1, PCDHA4, CSMD1, KCNB1, ACSM2A,
CSPG4P12, RBM25, GBP4, NAV3, CCDC66, ABO, TOGARAM2, RAD50, DLGAP2, KMT2E, BAZ2B, VPS13C, RP11-124L9.2, MTRFR, CATSPER2, HLA-V, CCPG1, TEX35, APOL4, CCDC90B, POLR2J3, RP11-153M7.3, GOLGB1, DELEC1, PPP1R12A,
STK3, AC008072.1, FTO, NPIPB5, TAOK3, DST, CACNG8, RP11-47I22.4, CCDC171, AL596220.1, GRIA2, CEP126, JMJD1C, LDHAL6CP, ALPK1, NFAT5, ASPA, BMS1P1, SLC22A24, C4orf50, CSMD3, SMG1P1, ROCK2, R3HDM1, UGGT2,
CMYA5, LRRC7, ITSN2, RP11-455G16.1, ADGRB3, LCLAT1, ARID4A, ANKRD26P3, KALRN, USP8, PCDH9, N4BP2L2, SMG1, EML6, RSRP1, WTIP, SYCP2, SYNE1, SPP2, RP5-926E3.1, RDH16, ANKS1B, GPR155, SDCCAG8, VPS13B,
ZNF519, CCDC180, MROH7, EFHC1, CLIP1, DENND3, HACD4, ZNF292, GALR1, ZNF382, FMN1, ZBTB20, RUFY2, GOLGA8A, SLC24A4, NBEA, LUC7L3, EFCAB6, GOLGA8B, ABCA5, OLA1P3, MCTP2, GRAMD4P3, USP34, MYORG,
CDC42BPA, CCDC91, CNTNAP3B, LINC02898, CTD-2554C21.2, LMO7, GRIA3, TBC1D8, MYO6, FMO5, RP11-484L7.2, RYR2, SLC16A7, GRIK2, FAM153CP, HELB, ANKRD30B, RP1-76C18.1, TMC2, RP11-526A4.1, RP11-10G15.4, CDKL5, PTPN4, VPS13A, TRPM7,
COL24A1, ANKRD18CP, SLC22A25, GRM7, TNRC6B, CSPP1, MBD5, SNTG1, RP11-568K15.1, USP17L11, ERICH3, RPS4XP5, ACSM2B, SNX18P3, RPS6KA5, SPINK9, PIAS2, ADH4, KIF3A, RB1CC1, PCNT, GSTO2, CH17-472G23.4, SCN1A, DYNAP
